GO term: ATPase binding
Species: Xenopus tropicalis
Database: Gene Ontology annotations
Description: Binding to an ATPase, any enzyme that catalyzes the hydrolysis of ATP.
Identifier: GO:0051117
Parent terms: is a enzyme binding
Aspect: molecular function
Evidence codes: IBA biological aspect of ancestor; IEA electronic annotation; ISS sequence or structural similarity

Genes annotated directly (3):
- dnajc10 (DnaJ heat shock protein family (Hsp40) member C10): enables, IEA
- wfs1 (Wolfram syndrome 1 (wolframin)): enables, IEA
- atp5if1 (ATP synthase inhibitory factor subunit 1): enables, ISS

Genes annotated directly: enables, IBA (6):
- atp6v0a4 (ATPase H+ transporting V0 subunit a4)
- pex26 (peroxisomal biogenesis factor 26)
- atp6v0a2 (ATPase H+ transporting V0 subunit a2)
- atp6v0a1 (ATPase, H+ transporting, lysosomal V0 subunit a1)
- clpp (caseinolytic mitochondrial matrix peptidase proteolytic subunit)
- tcirg1 (T cell immune regulator 1, ATPase H+ transporting V0 subunit a3)
